Organism: Homo sapiens
Source: Human Phenotype Ontology gene annotations

Genes with this phenotype in their diseases (2):
- VHL: Von Hippel-Lindau disease (ORPHA:892, occasional)
- CCND1 (cyclin D1): Von Hippel-Lindau disease (ORPHA:892, occasional)

Phenotype: Endolymphatic sac tumor
A low-grade papillary epithelial neoplasm (adenocarcinoma) with a slow growth pattern. The endolymphatic duct emerges from the posterior wall of the saccule (of the inner ear) and ends in a blind pouch, the endolymphatic sac. Endolymphatic sac tumors (ELSTs) are known under different names in the literature (Heffner tumor, aggressive papillary middle ear tumor, and low-grade adenocarcinoma of endolymphatic sac origin).
Identifier: HP:0030393
Synonyms: Aggressive papillary middle ear tumor; Aggressive papillary middle ear tumour; Endolymphatic sac tumour; Heffner tumor; Heffner tumour; Low-grade adenocarcinoma of endolymphatic sac origin
Parent terms: is a Neoplasm of the inner ear
